# ZIC5 (Zic family zinc finger 5)

Organism: Homo sapiens
Source: ChEA3 tissue library, urinary
Content: genes co-expressed with the factor in samples of this tissue

Co-expressed genes (300):
FOXB2, CXXC4, GSG1L, REPS2, NKX2-3, DISP2, HOXC12, FOXF2, ZFHX3, NOVA2, STUM, SP8, DNM1P47, POU3F2, OAZ2, PRMT7, BMP8B, RASGEF1C, HMGB3, FBXO9, SAMD13, ZNF485, NDRG3, TNPO3, SLC38A9,
HS3ST4, MICOS10-NBL1, UBXN7, ZNF74, RAB37, CDYL, EGR3, EML2, H4C16, ZMAT5, ZNF500, ATP5PD, ATP7B, CTB-159G17.4, PHLPP1, ZIC2, GEMIN2, CTD-2369P2.10, ABHD17AP9, ZNF740, FAM90A15, PNLIPRP2, CCDC71, MUM1, HS3ST2,
GPR139, HM190170.1, H4C5, MRPL20, H4C11, PLA2G10, UBE2E1, CCDC134, CPA2, EIF1AD, ELOA3P, CDK5R1, GTPBP1, AC005086.3, KRTAP10-2, APELA, FBXO46, H4C3, ZNF398, DACT3, SAPCD2P1, H2BC4, GOLGA2P9, OR4M1, KIAA0586,
UAP1L1, ARGFXP1, SFMBT2, DLGAP5, AP3B2, H4C2, AC104057.1, PNLIP, MAPK9, CAMKV, CD6, BSNDP1, ASAH2B, RND2, H4C8, OSBPL10, VN1R33P, H2AC21, ZSWIM1, CELA3A, GPR137C, NOX5, RP11-359P18.5, ADD2, UIMC1,
CACNA1G, RP11-1021N1.1, ZNF609, CPA1, NR6A1, NUGGC, TMEM151B, KLF18, RARRES2P10, PHLDB3, PKD1P1, RGS9, NXPE2P1, KDM4B, RIMS3, APC2, ABCD1P2, CLPS, OR4K5, CTRB2, UCMA, HSPB9, BEND4, USP17L21, RP11-666A1.7,
HTATSF1, IGLV3-31, TRBJ2-2, EFCAB12, ZNF624, H1-2, IGSF9B, CTRB1, DUX4L33, CELA3B, FOXI3, PRPF19, OR9S24P, CTC-360J11.6, PFAS, RP5-1108M17.5, GNAL, BLTP3A, YY1AP1, ZNF589, ZDHHC22, SDK2, DUX4L19, LRAT, CRKL,
CARM1, CLUHP11, HMG20A, H4C14, CCDC63, RHNO1, BSN, HASPIN, CARMIL2, ELOA2, COL25A1, NLE1, RP11-163O19.1, KATNIP, GRID2IP, NOBOX, BOD1P2, LIN28B, RIMS4, NKX1-2, ODAD1, KRTAP10-7, PRAMEF22, BANP, BNIP3P6,
DUX4L25, NALF2, RP11-135M8__A.1, FAM47B, AMY2A, OR7A11P, SLC1A6, DHX34, AC144838.2, DPPA4, KIF5A, EXOSC1, FEZF2, TRIM65, RP11-72M10.7, RP4-666O22.3, RP11-404F10.5, PDZD4, CST9LP1, FANCL, ANKRD27, H2AC6, ZNF687, RP11-1292F20.1, POLR3E,
OR4A6P, TOR3A, EIF4E1B, GABRA5, GTPBP3, SPATA31E3P, RP11-347C12.3, SOCS7, CCKBR, CPB1, NMNAT1, IL27RA, ADAMTS17, SYCN, TMEM268, RP11-548K12.5, TBC1D28, ZFPM2, RP11-19N8.6, LRIG1, JPH3, USP44, ACVR2B, C10orf120, RP11-170L3.6,
C16orf54, SOX2, RP11-89M20.1, RP11-147B8.4, RP11-662I13.1, PHF6, RP11-177B4.1, PPP1R26P5, ZBTB39, CYP2A13, PPM1E, TNRC18P1, DUX4L16, RAB39A, UNKL, CECR2, SERAC1, LRRC47, EHMT1, XRCC3, ORC1, POLR3G, FAM185A, CNN2P7, C1orf94,
PMS2P3, TARS2P1, AARS2, H4C4, SLC43A1, ATAD3B, RP11-98J23.1, MAS1LP2, DUX4L26, TMEM121B, FEZF1, COL10A1, WNT8A, IGF2BP1, DUSP29, SLAIN1, OR9P1P, NRSN1, SLC27A6, OR10N1P, AEN, CPNE9, TRIM71, CYP26A1, SLC2A14,
SPATA31A5, CHEK2P2, FAM131B, DNMT3B, AKT2, FRAT2, CT476828.20, REPS1, CT476828.21, CT476828.5, DPY19L1P2, ZNF786, ZNF75A, ARHGAP19, RP11-216M21.1, OR4K6P, RP11-498M14.2, CATSPER4, RP11-241F15.5, HTR1A, OR4D8P, ZNF85, PCYT1B, CRYBA4, GPM6B
